Organism: Homo sapiens
Source: miEAA, NPInter precursor

microRNAs (2):
- hsa-mir-222
- hsa-mir-99b

microRNA set: AHSA1
